GO0048680 positive regulation of axon regeneration
Mus musculus, miEAA, miRWalk GO mature

microRNAs (1):
mmu-miR-340-5p
